Organism: Homo sapiens
Source: Probes & Drugs

Targets (14):
- F3 (coagulation factor III, tissue factor): cellular pActivity 6.76
- HDAC1 (histone deacetylase 1): biochemical pActivity 8.55; cellular pActivity 7.66
- HDAC10 (histone deacetylase 10): biochemical pActivity 8.55; cellular pActivity 7.66
- HDAC11 (histone deacetylase 11): biochemical pActivity 8.55; cellular pActivity 7.66
- HDAC2 (histone deacetylase 2): inhibitor; biochemical pActivity 8.42
- HDAC3 (histone deacetylase 3): biochemical pActivity 7.89; cellular pActivity 7.54
- HDAC4 (histone deacetylase 4): biochemical pActivity 8.55; cellular pActivity 7.66
- HDAC5 (histone deacetylase 5): biochemical pActivity 8.55; cellular pActivity 7.66
- HDAC6 (histone deacetylase 6): biochemical pActivity 6.18; cellular pActivity 5.37
- HDAC7 (histone deacetylase 7): biochemical pActivity 8.55; cellular pActivity 7.66
- HDAC8 (histone deacetylase 8): inhibitor; biochemical pActivity 6.78; cellular pActivity 6.12
- HDAC9 (histone deacetylase 9): biochemical pActivity 8.55; cellular pActivity 7.66
- HDAH: biochemical pActivity 5.04
- NCOR2 (nuclear receptor corepressor 2): biochemical pActivity 7.89; cellular pActivity 7.54

Compound: APICIDIN
